D-glucose transmembrane transporter activity
Arabidopsis thaliana, Gene Ontology annotations

Enables the transfer of the D-enantiomer of the hexose monosaccharide glucose from one side of a membrane to the other.

Identifier: GO:0055056
Parent terms: is a hexose transmembrane transporter activity
Child terms with annotated genes: D-glucose:proton symporter activity (2)
Aspect: molecular function
Evidence codes: IBA biological aspect of ancestor; IDA direct assay; IEA electronic annotation

Genes annotated directly (7):
- AT1G34020 (Nucleotide-sugar transporter family protein): enables, IDA PMID:31722406
- AT4G09810 (Nucleotide-sugar transporter family protein): enables, IDA PMID:31722406
- AT5G17010 (Major facilitator superfamily protein): enables, IBA; IEA
- AT5G59250 (Major facilitator superfamily protein): enables, IDA PMID:30482788; IBA; IEA
- PMT5 (polyol/monosaccharide transporter 5): enables, IDA PMID:15598803
- SWEET16 (Nodulin MtN3 family protein): enables, IDA PMID:24028846
- VGT1 (vacuolar glucose transporter 1): enables, IDA PMID:17284600; IBA; IEA

Further genes annotated to more specific terms (2):
AT3G19940 MSS1
